Organism: Homo sapiens
Source: Enrichr library Rummagene signatures
Set type: gene sets mined from supplementary tables of open-access papers
Resource: https://rummagene.com/

Labelled down (42):
ORC4, ESPL1, E2F4, DBF4, MCM4, BTK, CDK1, PTTG2, WEE1, BLK, CDC45, PTTG3P, STT3A, CCNB3, ORC5, VAV1, PLK1, EI24, CDC20, PTTG1, PCNA, TFDP2, GTSE1, CCND3, MCM3,
BLNK, MCM5, ANAPC10, RCHY1, BUB3, CCNB2, BUB1, RRM2, E2F1, CCNE2, CASP3, MCM2, CD79B, RBX1, SMC3, CYCS, MAD2L1

Gene list: PMC4640532-pone.0142570.s003.xlsx-down DEGs In S5 Vs NC5-Unnamed 3
Study: PMC4640532
